Organism: Rattus norvegicus
Source: Gene Ontology annotations
Aspect: biological process
Evidence codes: IBA biological aspect of ancestor; IEA electronic annotation; ISO sequence orthology; ISS sequence or structural similarity

Genes annotated directly (10):
- Thbs1 (thrombospondin 1): involved in, IEA; ISO
- Fga (fibrinogen alpha chain): involved in, ISO
- F13a1 (coagulation factor XIII A1 chain): involved in, ISS; IBA; IEA; ISO
- Itgb3 (integrin subunit beta 3): acts upstream of or within, ISO
- F13b (coagulation factor XIII B chain): involved in, ISO
- Fn1 (fibronectin 1): involved in, ISO
- Fbln1 (fibulin 1): involved in, IEA; ISO
- Pdia4 (protein disulfide isomerase family A, member 4): acts upstream of or within, ISO
- Fgg (fibrinogen gamma chain): involved in, IBA; ISO
- Fgb (fibrinogen beta chain): involved in, IBA; IEA; ISO

Further genes annotated to more specific terms (11):
- Apoh (apolipoprotein H)
- F11 (coagulation factor XI)
- F2 (coagulation factor II, thrombin)
- F5 (coagulation factor V)
- F8 (coagulation factor VIII)
- F9 (coagulation factor IX)
- Gp1ba (glycoprotein Ib platelet subunit alpha)
- Gp1bb (glycoprotein Ib platelet subunit beta)
- Gp5 (glycoprotein V (platelet))
- Gp9 (glycoprotein IX (platelet))
- Klkb1 (kallikrein B1)

GO term: blood coagulation, fibrin clot formation
A protein activation cascade that contributes to blood coagulation and consists of the cascade of enzymatic reactions initiated by physical damage to the wall of a blood vessel, leading to the formation of a formation of a fibrin clot at the site of the injury. The process also includes numerous positive and negative regulatory events.
Identifier: GO:0072378
Parent terms: is a protein activation cascade; part of blood coagulation
Child terms with annotated genes: blood coagulation, intrinsic pathway (9); blood coagulation, extrinsic pathway (1); blood coagulation, common pathway (2)
